Organism: Mus musculus
Source: Enrichr library MGI Mammalian Phenotype Level 4 2024
Set type: genes associated with a phenotype
Resource: http://www.informatics.jax.org/

Genes (35):
- Brs3 (bombesin-like receptor 3)
- Foxc2 (forkhead box C2)
- Cacna1s (calcium channel, voltage-dependent, L type, alpha 1S subunit)
- Gpr68 (G protein-coupled receptor 68)
- Myog (myogenin)
- Lcn2 (lipocalin 2)
- Lepr (leptin receptor)
- Adipor1 (adiponectin receptor 1)
- Npy6r (neuropeptide Y receptor Y6)
- C3 (complement component 3)
- Grm1 (glutamate receptor, metabotropic 1)
- Sim1 (single-minded family bHLH transcription factor 1)
- Hdc (histidine decarboxylase)
- Pnpla2 (patatin-like phospholipase domain containing 2)
- Cav1 (caveolin 1, caveolae protein)
- Hrh1 (histamine receptor H1)
- Ryr1 (ryanodine receptor 1, skeletal muscle)
- Lep (leptin)
- Cdkn1a (cyclin dependent kinase inhibitor 1A)
- Lipe (lipase E, hormone sensitive type)
- Camkk2 (calcium/calmodulin-dependent protein kinase kinase 2, beta)
- Cebpa (CCAAT/enhancer binding protein alpha)
- Gnas (GNAS complex locus)
- Bbs1 (Bardet-Biedl syndrome 1)
- Opa3 (optic atrophy 3)
- Bscl2 (BSCL2 lipid droplet biogenesis associated, seipin)
- Cdkn1b (cyclin dependent kinase inhibitor 1B)
- Ankrd26 (ankyrin repeat domain 26)
- a (nonagouti)
- Nos3 (nitric oxide synthase 3, endothelial cell)
- Kdm3a (lysine (K)-specific demethylase 3A)
- Fgf21 (fibroblast growth factor 21)
- Kl (klotho)
- Ucp1 (uncoupling protein 1 (mitochondrial, proton carrier))
- Prl3d1 (prolactin family 3, subfamily d, member 1)

Set: Increased Brown Adipose Tissue Amount MP:0000005
